Organism: Homo sapiens
Source: Enrichr library Orphanet Augmented 2021
Set type: genes associated with a disease
Resource: http://www.orphadata.org/

Genes (101):
- CBARP (CACN subunit beta associated regulatory protein)
- BTBD2 (BTB domain containing 2)
- GJC2 (gap junction protein gamma 2)
- ANKRD13B (ankyrin repeat domain 13B)
- SLC45A1 (solute carrier family 45 member 1)
- GNB3 (G protein subunit beta 3)
- REEP2 (receptor accessory protein 2)
- CNIH2 (cornichon family AMPA receptor auxiliary protein 2)
- AJM1 (apical junction component 1 homolog)
- NAT14 (N-acetyltransferase 14 (putative))
- ZC3H7B (zinc finger CCCH-type containing 7B)
- SPEG (striated muscle enriched protein kinase)
- B4GALNT4 (beta-1,4-N-acetyl-galactosaminyltransferase 4)
- FBXL19 (F-box and leucine rich repeat protein 19)
- GDF1 (growth differentiation factor 1)
- SOX12 (SRY-box transcription factor 12)
- MEGF8 (multiple EGF like domains 8)
- GPSM1 (G protein signaling modulator 1)
- DBN1 (drebrin 1)
- ADGRB2 (adhesion G protein-coupled receptor B2)
- B4GALT2 (beta-1,4-galactosyltransferase 2)
- SHISA4 (shisa family member 4)
- ZFTA (zinc finger translocation associated)
- RNF112 (ring finger protein 112)
- B4GAT1 (beta-1,4-glucuronyltransferase 1)
- MLLT1 (MLLT1 super elongation complex subunit)
- PTOV1 (PTOV1 extended AT-hook containing adaptor protein)
- NACAD (NAC alpha domain containing)
- RAC3 (Rac family small GTPase 3)
- PCBP4 (poly(rC) binding protein 4)
- CACNG7 (calcium voltage-gated channel auxiliary subunit gamma 7)
- RNF208 (ring finger protein 208)
- CDH24 (cadherin 24)
- TUBB3 (tubulin beta 3 class III)
- CTXN1 (cortexin 1)
- ZNF358 (zinc finger protein 358)
- LZTS2 (leucine zipper tumor suppressor 2)
- DLG4 (discs large MAGUK scaffold protein 4)
- SCARF2 (scavenger receptor class F member 2)
- APLP1 (amyloid beta precursor like protein 1)
- ARHGEF25 (Rho guanine nucleotide exchange factor 25)
- NCDN (neurochondrin)
- HCN2 (hyperpolarization activated cyclic nucleotide gated potassium and sodium channel 2)
- LRFN4 (leucine rich repeat and fibronectin type III domain containing 4)
- LRFN3 (leucine rich repeat and fibronectin type III domain containing 3)
- ARVCF (ARVCF delta catenin family member)
- CNTNAP1 (contactin associated protein 1)
- P3H3 (prolyl 3-hydroxylase 3)
- SEMA6C (semaphorin 6C)
- VPS37D (VPS37D subunit of ESCRT-I)
- FGD1 (FYVE, RhoGEF and PH domain containing 1)
- EVI5L (ecotropic viral integration site 5 like)
- NUMBL (NUMB like endocytic adaptor protein)
- CERS1 (ceramide synthase 1)
- SCAF1 (SR-related CTD associated factor 1)
- FBLL1 (fibrillarin like rRNA 2'-O-methyltransferase 1)
- MEX3D (mex-3 RNA binding family member D)
- ARHGAP33 (Rho GTPase activating protein 33)
- GPC1 (glypican 1)
- MAPK8IP1 (mitogen-activated protein kinase 8 interacting protein 1)
- MAPK11 (mitogen-activated protein kinase 11)
- CLIP3 (CAP-Gly domain containing linker protein 3)
- NYAP1 (neuronal tyrosine phosphorylated phosphoinositide-3-kinase adaptor 1)
- TMEM198 (transmembrane protein 198)
- PIANP (PILR alpha associated neural protein)
- WIZ (WIZ zinc finger)
- C2CD4C (C2 calcium dependent domain containing 4C)
- TMEM59L (transmembrane protein 59 like)
- NLGN2 (neuroligin 2)
- CEND1 (cell cycle exit and neuronal differentiation 1)
- CAMK2N2 (calcium/calmodulin dependent protein kinase II inhibitor 2)
- KLC2 (kinesin light chain 2)
- CTIF (cap binding complex dependent translation initiation factor)
- RAB3A (RAB3A, member RAS oncogene family)
- TMEM240 (transmembrane protein 240)
- BRSK1 (BR serine/threonine kinase 1)
- ADAM11 (ADAM metallopeptidase domain 11)
- KIF3C (kinesin family member 3C)
- FAM171A2 (family with sequence similarity 171 member A2)
- DMPK (DM1 protein kinase)
- FAM219A (family with sequence similarity 219 member A)
- SMIM10L2B (small integral membrane protein 10 like 2B)
- DPYSL4 (dihydropyrimidinase like 4)
- GLIS2 (GLIS family zinc finger 2)
- PTDSS2 (phosphatidylserine synthase 2)
- APC2 (APC regulator of Wnt signaling pathway 2)
- RHBDL1 (rhomboid like 1)
- CADM4 (cell adhesion molecule 4)
- METRN (meteorin, glial cell differentiation regulator)
- ZNF579 (zinc finger protein 579)
- SLC4A3 (solute carrier family 4 member 3)
- LLGL1 (LLGL scribble cell polarity complex component 1)
- CCDC106 (coiled-coil domain containing 106)
- MAP3K10 (mitogen-activated protein kinase kinase kinase 10)
- RAB11FIP3 (RAB11 family interacting protein 3)
- ACAP3 (ArfGAP with coiled-coil, ankyrin repeat and PH domains 3)
- TNPO2 (transportin 2)
- MTSS2 (MTSS I-BAR domain containing 2)
- DVL1 (dishevelled segment polarity protein 1)
- LRRC4B (leucine rich repeat containing 4B)
- PKD1 (polycystin 1, transient receptor potential channel interacting)

Gene list: Spinocerebellar ataxia type 21 ORPHA:98773
